Organism: Homo sapiens
Source: Alliance of Genome Resources disease annotations
Evidence codes: IAGP association of genotype and phenotype

Associated genes (1):
- DOT1L (DOT1 like histone lysine methyltransferase): implicated, IAGP

Disease: Nil-Deshwar neurodevelopmental syndrome
A syndrome characterized by a range of congenital anomalies and central nervous system dysfunction, including global developmental delay, feeding difficulties, hypotonia, and impaired intellectual development that has material basis in heterozygous mutation in the DOT1L gene on chromosome 19p13.
Identifier: DOID:0070652
Parent terms: is a autosomal dominant disease; is a syndrome; is a Neurodevelopmental Disorders
